# Abnormal Hippocampal Pyramidal Neuron Dendrite Morphology MP:0020338

Organism: Mus musculus
Source: Enrichr library MGI Mammalian Phenotype Level 4 2024
Set type: genes associated with a phenotype
Resource: http://www.informatics.jax.org/

Genes (12):
- Pik3r4 (phosphoinositide-3-kinase regulatory subunit 4)
- Vrk2 (vaccinia related kinase 2)
- Ireb2 (iron responsive element binding protein 2)
- Caln1 (calneuron 1)
- Adap1 (ArfGAP with dual PH domains 1)
- Nexmif (neurite extension and migration factor)
- ARMCX5-GPRASP2
- Lrrc7 (leucine rich repeat containing 7)
- Lrfn2 (leucine rich repeat and fibronectin type III domain containing 2)
- Kif21b (kinesin family member 21B)
- Vrk3 (vaccinia related kinase 3)
- Kctd13 (potassium channel tetramerisation domain containing 13)
